Organism: Homo sapiens
Source: Gene Ontology annotations
Aspect: biological process
Evidence codes: IBA biological aspect of ancestor; IDA direct assay; IEA electronic annotation

Genes annotated directly (2):
- POLR1E (RNA polymerase I subunit E): involved in, IBA
- TAF1B (TATA-box binding protein associated factor, RNA polymerase I subunit B): involved in, IDA PMID:21921199; IEA

Genes annotated directly: involved in, IEA (9):
- BAZ2A (bromodomain adjacent to zinc finger domain 2A)
- RRN3 (RNA polymerase I transcription factor RRN3)
- SMARCA4 (SWI/SNF related BAF chromatin remodeling complex subunit ATPase 4)
- SMARCB1 (SWI/SNF related BAF chromatin remodeling complex subunit B1)
- TAF1C (TATA-box binding protein associated factor, RNA polymerase I subunit C)
- TBP (TATA-box binding protein)
- UBTF (upstream binding transcription factor)
- UBTFL1 (upstream binding transcription factor like 1)
- UBTFL6 (UBTF like 6 (pseudogene))

GO term: RNA polymerase I preinitiation complex assembly
The formation of a large multiprotein-DNA complex that self-assembles on gene promoter through the sequential recruitment of the general initiation factors that compose the preinitiation complex (PIC) (which includes including UBF, SL1, RRN3 and TBP in human). The PIC engages RNA polymerase I on its DNA template strand and sparks polymerization of the first few RNA nucleotides.
Identifier: GO:0001188
Synonyms: RNA polymerase I transcriptional preinitiation complex assembly
Parent terms: is a transcription preinitiation complex assembly; part of transcription initiation at RNA polymerase I promoter
